# response to ketone

Organism: Homo sapiens
Source: Gene Ontology annotations
Aspect: biological process
Evidence codes: IEA electronic annotation

A response that results in a state of tolerance to ketone.

Genes annotated directly (1):
- NR3C1 (nuclear receptor subfamily 3 group C member 1): involved in, IEA

Further genes annotated to more specific terms (194):
AANAT, ABCB4, ABHD2, ACOD1, ADAM15, ADCY1, ADCY2, ADCY3, ADCY5, ADCY6, ADCY8, AHR, AIFM1, AKAP8, AKR1C2, AKR1C3, AKT1, ANKRD13C, ANXA7, AQP1, AR, ASS1, ATP5F1A, AVP, AVPR1A,
AXIN2, BGLAP, BTG2, CA9, CAD, CALM3, CALR, CARD9, CARTPT, CASP9, CAV1, CBL, CCL19, CCL21, CCND1, CCR7, CD38, CFLAR, CFTR, CLDN1, CLDN4, CPS1, CREB1, CSN1S1, CYBA,
CYBB, CYP1A1, DEFB104A, DSG1, DUSP1, EDN1, EFCAB6, ELK1, EPO, ERRFI1, F5, F7, FBP1, FECH, FGF2, FOS, FOSB, FOXO3, FOXP1, FOXP3, GABRB1, GAS6, GATD1, GBA1, GHR,
GHSR, GLB1, GNAI1, GNAQ, GNAS, GNB1, GNG2, GNRH1, GOLPH3, GPI, GRM5, HAGH, HCN2, HMGCS2, HNF1A, HNRNPD, HOXA10, HOXA11, HOXA13, HOXA9, HOXB13, HOXD13, HPCA, IGFBP7, INHBA,
INHBB, ITGAM, JUND, KLF9, LARP1, LRRK2, MAP4K1, MIR342, MMP14, MSTN, NASP, NCF1, NCOA1, NCOA4, NEFL, NKX2-2, NKX3-1, NR1H3, OXT, PARK7, PARP1, PCK1, PCK2, PCNA, PIK3CA,
PIM3, PLN, PNKD, POR, POSTN, PPP1R9B, PRKCA, PRKD1, PRKN, PSPH, PTGDR, PTGDR2, PTGER1, PTGER2, PTGER4, PTGFR, PTPRC, RAP1A, RPL27, SCN11A, SCNN1A, SCNN1B, SCNN1D, SCNN1G, SERPINF1,
SFRP1, SH3RF1, SLC12A3, SLC5A5, SLIT2, SLIT3, SOX10, SP1, SPHK2, SPP1, SRC, SRD5A1, SRD5A2, SREBF1, SRR, STK39, TACR1, TAT, TBX2, TBX21, TBXA2R, TDO2, TFAP4, TGFB1, TGFB2,
TGFB3, TGFBR3, THBS1, TNFSF4, TRERF1, TSPO, TXNIP, UBE3A, UCN3, UCP1, UCP2, UCP3, UGT3A2, USP8, VPS54, WBP2, WNK4, XRN1, YAP1

Identifier: GO:1901654
Parent terms: is a response to oxygen-containing compound
Child terms with annotated genes: response to progesterone (31); response to vitamin K (5); response to testosterone (39); response to hydroxyisoflavone (6); response to prostaglandin E (22); response to cycloheximide (2); response to corticosterone (13); response to cortisone (1); response to cortisol (7); response to methylglyoxal (4); response to dexamethasone (31); response to prostaglandin D (6); response to rapamycin (6); response to fenofibrate (2); cellular response to ketone (93); response to ketamine (2); response to dehydroepiandrosterone (3); response to 11-deoxycorticosterone (1); response to aldosterone (17); response to forskolin (16); response to wortmannin (2); response to phorbol 13-acetate 12-myristate (12); response to curcumin (3)
